pluripotent
Homo sapiens, Harmonizome dataset GeneRIF Biological Term Annotations

A property of a cell which is able to differentiate into into one or more differentiated cell types (Experimental Factor Ontology, EFO_0002967)

Set type: biological term
Association: gene-biological term associations from literature-supported statements describing functions of genes
Measurement: association by literature curation

Genes (142):
DDX4, SMAD7, ELF3, DIO3, UTF1, TPBG, CCR5, MIR181A1, NNAT, RUNX1, MAP4K4, MTOR, CCND1, COL7A1, HEXIM1, GJA1, TRPV2, SOX2, TGFB1, EGF, ELK1, LEFTY1, ITGB5, STK11, HMGA2,
ITGAV, IGF1, DKK3, NR5A2, COL1A1, SALL4, NR5A1, DAZL, GSK3B, POU5F1, TP53, KCNH1, CTNNB1, TNFRSF10B, ABCB1, MIR1-1, BMP2, NES, MIR302A, ACAN, MBNL1, ROCK1, DLK1, KLF4, HBEGF,
NODAL, SNCA, CDKN2A, ACVR1, BMP4, CDK2, HPRT1, SPAST, CLDN6, CD40LG, MUC1, ATOH1, IGF1R, WRN, SMN1, PRMT5, RBFOX2, TRPV4, HMGA1, STAT3, ATRX, DNMT3B, FZD7, GDF7, HOXB4,
HCN4, GLI3, COL2A1, DPPA3, MIR99B, ATXN3, KIT, PPP1R1B, CXCR4, VSX2, PODXL, NANOG, KDM1A, IHH, SIRT1, NHEJ1, DIS3L2, DMD, GRIA2, PRNP, COMP, MYCN, HAX1, CBX3, CD44,
CENPA, ATAD3A, FGF2, TET1, TP73, PRKN, HNF4A, PDLIM7, NEWENTRY, ASF1A, ITGB1, NKX2-5, ABCG2, IGF2BP1, H19, SLC2A3, SETDB1, ATAD3B, LMNA, MPL, TNFRSF10A, NLRP3, SOX2-OT, MIR181B1, VAPB,
MYC, DPPA5, AXL, SMAD2, NOS1, MBNL2, CD24, REXO1, CRIPTO, NR6A1, MIR371A, APOBEC3B, MIR375, LRRK2, UCP2, KCNQ1OT1, COL4A1
